# GOMF_PEPTIDOGLYCAN_BINDING

Organism: Mus musculus
Source: MSigDB 2026.2.Mm, GO molecular function

peptidoglycan binding

Members (16):
- Nod2 (nucleotide-binding oligomerization domain containing 2)
- Reg3b (regenerating islet-derived 3 beta)
- Reg3d (regenerating islet-derived 3 delta)
- Pglyrp1 (peptidoglycan recognition protein 1)
- Hk1 (hexokinase 1)
- Pglyrp3 (peptidoglycan recognition protein 3)
- Reg3g (regenerating islet-derived 3 gamma)
- Tlr2 (toll-like receptor 2)
- Pglyrp2 (peptidoglycan recognition protein 2)
- Trem2 (triggering receptor expressed on myeloid cells 2)
- Ighm (immunoglobulin heavy constant mu)
- Zg16 (zymogen granule protein 16)
- Nod1 (nucleotide-binding oligomerization domain containing 1)
- Jchain (immunoglobulin joining chain)
- Pglyrp4 (peptidoglycan recognition protein 4)
- Lysmd3 (LysM, putative peptidoglycan-binding, domain containing 3)

Exact source: GO:0042834
